Organism: Homo sapiens
Source: ChEA3 tissue library, urinary
Content: genes co-expressed with the factor in samples of this tissue

Co-expressed genes (300):
MEDAG GEM PTGS2 IL1RN IER3 HIVEP2 STC1 MMP19 FZD10 IL6 GPRC5A BDKRB1 SELE SUSD6 CTSG NFKB1 TNFAIP6 CMA1 RAB7A PRG4 IL1B RPS2P44 ATP5MFP6 SLC12A6 PRDM1
SLAMF1 ABCA1 TGFB3 FAM180A GPR84 INHBA HK2 SNX9 CD55 CCL3L3 RP11-314N13.10 PPTC7 NCOA7 NDRG1 FA2H CTD-2262B20.1 THAP2 SLC2A1 RP11-872D17.8 ELL2 TP53INP2 IL2RA MAMLD1 RP11-792A8.3 ICAM1
SERTAD2 NFIL3 CEACAM1 TICAM1 OR7E115P GALNT5 PLAUR TIMP1 LRRFIP1 RPL7P25 TNIP3 DUOXA2 AC092580.2 FTLP14 MXD1 MAP3K8 NR1D1 GZMB CPA3 OR5B21 HIVEP1 AQP9 PILRA CCL3 PIK3R5
GLIS3 NDUFA5P2 TRAF1 NKX3-1 NR4A2 IRF2 CXCL16 IL1R1 PDE4B INPP1 JTBP1 MTCO3P23 CTD-2010I16.1 ADAMTS9 ELF1 RP11-382A20.1 PMP22 TNFSF8 HMGB1P23 TNFAIP3 ETS1 ANKRD37 RNF19B ITPRIP ITGAX
CSF3 CREB3L2 ADAMTS4 AMPD3 TCP11L2 NFATC2 RP11-14I17.1 RP11-635N19.2 CTC-788C1.2 TPT1P10 IL24 ERN1 RP11-512N21.1 GTF3AP2 TMEM51 STAT5A CST7 SDR42E1P5 SERPINB1 GS1-124K5.12 GS1-115G20.2 FGR NFKBIA STOM MRPL53P1
RPS12P27 AC004824.1 AC004824.2 CMAHP JAML CTSL CHP1 CXCL2 IL18R1 LHFPL2 ZFP36 CCL20 AKAP13 ERRFI1 PTPRH ADM LCP2 GPR68 ZSWIM6 RP1-229K20.8 PSMA2P2 YWHAQP6 SRGN P2RY10 CXCL5
CH25H PDE8A AC007327.6 MTRNR2L6 TMEM233 RASD2 RNF39 BCL3 MBP FBXO34 IL15RA ZHX2 ZDHHC9 PPP3CC CCR5 SERPINB9 LIPN CTC-287O8.1 RP1-267D11.1 CX3CL1 SELP KCNK1 STX11 NFKBIZ RAB5CP1
ERO1A SFRP4 CNST ZFP36L1 AP000580.1 RP11-391L3.5 ACKR3 SLCO3A1 TRBV29OR9-2 B4GALT1 SERPINB2 TNFRSF1B IL10 TOB1 CTD-2370N5.3 RP11-589M4.4 RP3-359N14.1 KLF3P1 TRAV12-1 DUSP1 AC090154.1 CTD-2562G15.2 IL10RA IL18RAP FCER1G
RGS17P1 SGPP2 SDCBPP1 LILRB2 AC131263.1 RP11-693N9.1 KLF6 CREG1 HBEGF CYTH1 UBAP1 DAPP1 CXCR1 FPR1 EMP1 PNP ARID5B CFAP161 PTPRC RFFL KPNA7 MPPE1P1 PALM2AKAP2 MTF1 MTRNR2L2
MTND5P2 RP11-638I2.10 LRRC8C CTD-2576D5.2 RP11-274J7.3 HLA-E KLF3 RFX8 RPL7P32 TPP1 RP11-170L3.4 PTPRE WIPF1 NUDT6 SYTL3 RP11-470B22.1 FOSL2 TNIP1 TRAT1 HSPE1P28 VMP1 SIAH2 KLRB1 FEM1C C3AR1
ABLIM1 TPSD1 PID1 RPS27P16 RHOB SIK3 CSGALNACT2 KCNN3 MTND1P5 EEIG1 IL2RG APOD CCRL2 CREM IKZF1 ACOD1 SOX7 FCMR CYTIP AC003080.4 KDM3A UPP1 TRBV20-1 PITPNC1 RORA
ABI1 CD53 RP11-487I5.4 RPL36AP33 CHSY1 SERPING1 PATL1 ACVR1 G0S2 PNRC1 NFE2L2 CLCF1 B4GALT5 ITGAM RP11-973N13.5 CPA6 BCL2L11 MTCO3P46 IL7R P2RY8 RMC1 ELK3 KDM7A RP11-247I13.6 SLC43A3

Transcription factor: BHLHE40 (basic helix-loop-helix family member e40)
